GO term: gamma-tubulin ring complex
Species: Nakaseomyces glabratus CBS 138
Database: Gene Ontology annotations
Description: A complex of gamma tubulin and associated proteins thought to be formed by multimerization of gamma-tubulin small complexes. An example of this structure is found in Schizosaccharomyces pombe.
Identifier: GO:0000931
Synonyms: gamma-TuRC
Parent terms: is a gamma-tubulin complex
Aspect: cellular component
Evidence codes: IEA electronic annotation

Genes annotated directly (3):
- CAGL0I02464g: part of, IEA
- CAGL0J08888g: part of, IEA
- CAGL0L04136g: part of, IEA
